# Volume-sensitive Anion Channel Activity (GO:0005225)

Organism: Homo sapiens
Source: Enrichr library GO Molecular Function 2026
Set type: genes annotated to a Gene Ontology molecular function
Resource: http://www.geneontology.org/

Genes (9):
LRRC8E LRRC8B TTYH1 LRRC8C TTYH2 LRRC8D LRRC8A CLCN3 TTYH3
